Organism: Mus musculus
Source: miEAA, miRTarBase mature

microRNAs (2):
- mmu-miR-15a-5p
- mmu-miR-15b-5p

microRNA set: Dedd
